Organism: Homo sapiens
Source: Alliance of Genome Resources disease annotations
Evidence codes: IEA electronic annotation

Associated genes (1):
- PKHD1 (PKHD1 ciliary IPT domain containing fibrocystin/polyductin): implicated via orthology, IEA based on Pkhd1 (Mmu)

Disease: Caroli syndrome
A syndrome that is characterized by the presence of associated congenital hepatic fibrosis and that is associated with autosomal recessive polycystic kidney disease.
Identifier: DOID:0081394
Synonyms: Caroli's syndrome
Parent terms: is a autosomal recessive disease; is a syndrome; is a hepatic vascular disease; is a bile duct disease; is a vein disease
